Periventricular nodular heterotopia ORPHA:98892
Homo sapiens, Enrichr library Orphanet Augmented 2021

Set type: genes associated with a disease
Resource: http://www.orphadata.org/

Genes (107):
- ADAM9 (ADAM metallopeptidase domain 9)
- AFF4 (ALF transcription elongation factor 4)
- AMOTL2 (angiomotin like 2)
- ANKIB1 (ankyrin repeat and IBR domain containing 1)
- ARF1 (ARF GTPase 1)
- ARFGEF2 (ARF guanine nucleotide exchange factor 2)
- ARHGAP5 (Rho GTPase activating protein 5)
- ARHGEF12 (Rho guanine nucleotide exchange factor 12)
- ASAP2 (ArfGAP with SH3 domain, ankyrin repeat and PH domain 2)
- ATP2A2 (ATPase sarcoplasmic/endoplasmic reticulum Ca2+ transporting 2)
- BPNT2 (3'(2'), 5'-bisphosphate nucleotidase 2)
- CALU (calumenin)
- CAMSAP2 (calmodulin regulated spectrin associated protein family member 2)
- CANX (calnexin)
- CAP2 (cyclase associated actin cytoskeleton regulatory protein 2)
- CAPRIN1 (cell cycle associated protein 1)
- CCND1 (cyclin D1)
- CDC42BPA (CDC42 binding protein kinase alpha)
- CDC42BPB (CDC42 binding protein kinase beta)
- CHST3 (carbohydrate sulfotransferase 3)
- CKAP5 (cytoskeleton associated protein 5)
- CLDN12 (claudin 12)
- CLTC (clathrin heavy chain)
- COPA (coat protein complex I subunit alpha)
- CTNND1 (catenin delta 1)
- CTTN (cortactin)
- DAG1 (dystroglycan 1)
- DCBLD2 (discoidin, CUB and LCCL domain containing 2)
- DDAH1 (dimethylarginine dimethylaminohydrolase 1)
- DLG5 (discs large MAGUK scaffold protein 5)
- DOCK7 (dedicator of cytokinesis 7)
- DST (dystonin)
- DSTN (destrin, actin depolymerizing factor)
- DYNC1H1 (dynein cytoplasmic 1 heavy chain 1)
- ECPAS (Ecm29 proteasome adaptor and scaffold)
- EIF4G2 (eukaryotic translation initiation factor 4 gamma 2)
- ENAH (ENAH actin regulator)
- ERMARD (ER membrane associated RNA degradation)
- FAT1 (FAT atypical cadherin 1)
- FERMT2 (FERM domain containing kindlin 2)
- FLNA (filamin A)
- FLNB (filamin B)
- FRMD6 (FERM domain containing 6)
- GFPT1 (glutamine--fructose-6-phosphate transaminase 1)
- GNG12 (G protein subunit gamma 12)
- GPX8 (glutathione peroxidase 8 (putative))
- HDLBP (high density lipoprotein binding protein)
- HECTD1 (HECT domain E3 ubiquitin protein ligase 1)
- IARS1 (isoleucyl-tRNA synthetase 1)
- IPO7 (importin 7)
- ITGAV (integrin subunit alpha V)
- KCTD3 (potassium channel tetramerization domain containing 3)
- KTN1 (kinectin 1)
- LAMB1 (laminin subunit beta 1)
- LAMC1 (laminin subunit gamma 1)
- LARP4 (La ribonucleoprotein 4)
- LGR4 (leucine rich repeat containing G protein-coupled receptor 4)
- LMAN1 (lectin, mannose binding 1)
- LRIG3 (leucine rich repeats and immunoglobulin like domains 3)
- LRP11 (LDL receptor related protein 11)
- MAP1B (microtubule associated protein 1B)
- MAP4K3 (mitogen-activated protein kinase kinase kinase kinase 3)
- MCFD2 (multiple coagulation factor deficiency 2, ER cargo receptor complex subunit)
- MID1 (midline 1)
- MORF4L2 (mortality factor 4 like 2)
- MPDZ (multiple PDZ domain crumbs cell polarity complex component)
- MYO1B (myosin IB)
- NCKAP1 (NCK associated protein 1)
- NEDD4L (NEDD4 like E3 ubiquitin protein ligase)
- NOMO1 (NODAL modulator 1)
- PALS1 (protein associated with LIN7 1, MAGUK p55 family member)
- PGM3 (phosphoglucomutase 3)
- PLOD2 (procollagen-lysine,2-oxoglutarate 5-dioxygenase 2)
- PLS3 (plastin 3)
- PPFIBP1 (PPFIB scaffold protein 1)
- PRKCI (protein kinase C iota)
- PTPN11 (protein tyrosine phosphatase non-receptor type 11)
- PTPN14 (protein tyrosine phosphatase non-receptor type 14)
- PTPN21 (protein tyrosine phosphatase non-receptor type 21)
- PTPRF (protein tyrosine phosphatase receptor type F)
- PTPRG (protein tyrosine phosphatase receptor type G)
- RAB23 (RAB23, member RAS oncogene family)
- RAI14 (retinoic acid induced 14)
- RASSF8 (Ras association domain family member 8)
- RBFOX2 (RNA binding fox-1 homolog 2)
- RDX (radixin)
- RHBDF1 (rhomboid 5 homolog 1)
- RND3 (Rho family GTPase 3)
- SEPTIN11 (septin 11)
- SEPTIN2 (septin 2)
- SH3D19 (SH3 domain containing 19)
- SNX7 (sorting nexin 7)
- SPIN1 (spindlin 1)
- SPIRE1 (spire type actin nucleation factor 1)
- TANC1 (tetratricopeptide repeat, ankyrin repeat and coiled-coil containing 1)
- TCAF1 (TRPM8 channel associated factor 1)
- TEAD1 (TEA domain transcription factor 1)
- TJP1 (tight junction protein 1)
- TMTC3 (transmembrane O-mannosyltransferase targeting cadherins 3)
- TNPO1 (transportin 1)
- TWF1 (twinfilin actin binding protein 1)
- TWSG1 (twisted gastrulation BMP signaling modulator 1)
- UBE3C (ubiquitin protein ligase E3C)
- YAP1 (Yes1 associated transcriptional regulator)
- YES1 (YES proto-oncogene 1, Src family tyrosine kinase)
- ZFYVE9 (zinc finger FYVE-type containing 9)
- ZNF664 (zinc finger protein 664)
